Organism: Homo sapiens
Source: ChEA3, ARCHS4 co-expression library
Content: the 300 genes whose expression follows the factor's most closely across public RNA-seq samples

Co-expressed genes (300):
NACC1, PPP1R9B, ERF, SCAF1, PPP6R1, FBXL19, U2AF2, REXO1, ZNF865, GNB2, ARHGDIA, NELFB, PKN1, ATXN7L3, CSNK1G2, FBRSL1, ZNF598, RAB35, CIC, ZNF787, TMEM259, FBRS, TGFB1, RPS6KA4, PRRC2A,
UPF1, MAZ, PRKCSH, INTS1, CENPB, USF2, OGFR, PPP1R12C, BAG6, DCAF15, PNPLA6, BTBD2, NCLN, RAVER1, SF3A2, SBNO2, CAPN15, GRK2, TRIM28, SCRIB, PRR12, TRAF7, ZYX, CLUH, PCNX3,
LMNB2, IRF2BP1, SMG5, SBF1, IRAK1, PRPF19, SZRD1, STRN4, MINK1, VARS1, CTDNEP1, MOGS, SART1, SH3BP5L, HNRNPL, VASP, DAZAP1, PITPNM1, ANAPC2, GATAD2A, PLEKHM2, TFE3, TAOK2, CARM1, DVL1,
MAP2K2, DNM2, MLLT1, RANGAP1, ATAD3A, IMPDH1, GSK3A, ZBTB7B, PBX2, SF1, ZDHHC8, GRINA, GIT1, MED25, DGKZ, MARK2, AKT1S1, GNAI2, RAB5C, PTPN23, ABHD17A, HNRNPUL1, ATP6V0C, PTPA, EFHD2,
CSK, UBE2M, CHERP, POLRMT, MAP3K11, SDF4, SH3BP1, STK11, PGAP6, MBOAT7, LASP1, SH3GL1, ARF3, MBD3, XAB2, DNAJC5, CAPNS1, BOP1, MAP7D1, SLC4A2, MGAT4B, HIRA, CLCN7, NDOR1, GRK6,
SNRNP70, SYMPK, HDGF, AKT1, ARHGEF2, ZMIZ2, EEF2, NCOR2, INPPL1, APH1A, PIP5K1C, UBALD1, ZC3H7B, TKT, PES1, NEURL4, EIF4G1, CHMP4B, ELF4, KMT2B, ARFGAP1, CEP170B, SF3A1, RAB1B, WDTC1,
SKI, INF2, BCL9L, TOR4A, CHPF2, PXN, YKT6, NUCB1, SEPTIN9, CLASRP, ARAP1, TNRC18, DHX37, EHBP1L1, MAFK, MEF2D, UBTF, HCFC1, TTLL12, TNK2, PRKACA, LRRC59, GANAB, PPP1R18, SLC2A4RG,
UBALD2, LRP10, TELO2, CPSF1, ATXN2L, KDM5C, PIEZO1, GNB1, SLC16A3, XPO6, NAB2, ISY1-RAB43, PHRF1, MYBBP1A, MYO9B, ITPK1, TLE5, DDX54, ARHGEF18, INO80E, BAX, FLII, RNF187, MTA2, AP2A1,
ULK1, RARA, NADK, SENP3, MYH9, LMF2, NOP9, CANT1, CLPTM1, PHC2, USP5, TBC1D10B, MAPKAPK2, KCNAB2, ANKRD52, MTA1, GIPC1, REPIN1, PLCB3, WIZ, ACTN4, DHX34, ESRRA, SETD1A, ELK1,
ZNF777, KIAA2013, DUS1L, CIZ1, SUPT6H, LONP1, PSMD3, SREBF2, WDR1, LAMP1, EML3, RNF44, AP3D1, SLC27A4, SPI1, EIF5A, RXRA, CAPN1, HNRNPUL2-BSCL2, HNRNPUL2, TCF3, DAPK3, PPP1R14B, RPL28, TYK2,
DGCR2, BSG, ZDHHC18, NIBAN2, LRFN4, LRP3, RAPGEF1, WDR81, MAPK8IP3, TRIM25, POM121, PKD1P1, ZDHHC5, AP1B1, LZTS2, MID1IP1, PACS1, SRRT, ALYREF, TMEM184B, CNOT3, HNRNPAB, ZNF768, CCAR2, PCBP1,
EPN1, FURIN, SSBP4, FMNL1, NBEAL2, FSCN1, ACIN1, INCENP, GCN1, MED15, PRR14, HDAC10, SCYL1, POLD1, RAB43, ATP13A1, ATP13A2, MAFG, WDR5, GMIP, TLN1, SLC52A2, EIF3B, CSNK1D, GLYR1

Transcription factor: KLF16 (KLF transcription factor 16)
